Organism: Rattus norvegicus
Source: Rat Genome Database disease ontology annotations
Evidence codes: ISO sequence orthology

Genes annotated directly (1):
- Actb (actin, beta): ISO from OMIM; ISO from ClinVar PMID:25741868

Disease: CONGENITAL SMOOTH MUSCLE HAMARTOMA, WITH OR WITHOUT HEMIHYPERTROPHY
This disease is a benign skin lesion that presents as an indurated, slightly pigmented or flesh-colored plaque with perifollicular papules or coarse hair. Histopathologically, there is excessive proliferation of ectopic smooth muscle within the dermis. Rarely, CSMH is associated with hemihypertrophy.
Identifier: DOID:9006720
Synonyms: CONGENITAL SMOOTH MUSCLE HAMARTOMA, SOMATIC, MOSAIC; CSMH
Parent terms: is a smooth muscle hamartoma
